Disease: CASGID syndrome
Species: Drosophila melanogaster
Database: Alliance of Genome Resources disease annotations
Description: A syndrome characterized by an elevated glutamate to glutamine ratio and impaired intellectual development with the variable features of infantile cataract, skin abnormalities, seizures, and progressive spastic quadriplegia that has material basis in heterozygous mutation in the GLS gene, which encodes glutaminase, on chromosome 2q32.
Identifier: DOID:0061156
Synonyms: CASGID; infantile cataract, skin abnormalities, glutamate excess, and impaired intellectual development
Parent terms: is a autosomal dominant disease; is a intellectual disability; is a syndrome; is a cataract; is a Skin Abnormalities; is a amino acid metabolic disorder
Evidence codes: IEA electronic annotation

Associated genes (1):
- GLS (Glutaminase): implicated via orthology, IEA based on GLS (Hsa)
